# NONHSAG055349

Organism: Homo sapiens
Source: miEAA, NPInter mature

microRNAs (7):
- hsa-miR-130a-3p
- hsa-miR-130b-3p
- hsa-miR-301a-3p
- hsa-miR-301b-3p
- hsa-miR-3666
- hsa-miR-4295
- hsa-miR-454-3p
